MP_ABNORMAL_INCUDOSTAPEDIAL_JOINT_MORPHOLOGY
Mus musculus, MSigDB 2026.2.Mm, Mammalian Phenotype Ontology

any structural anomaly of the small synovial joint located between the lenticular process on the long crus of the incus and the head of the stapes

Exact source: MP:0030108

Members (6):
Dlx2, Gdf6, Prrx1, Fgfr1, Hoxa2, Emx2
